# mitochondrial complex IV deficiency nuclear type 8

Organism: Mus musculus
Source: Alliance of Genome Resources disease annotations
Evidence codes: IEA electronic annotation

A COX deficiency, benign infantile mitochondrial myopathy characterized by normal early development followed by the onset of slowly progressive decline in neurologic function in the first decade of life resulting in gait difficulties, spasticity, dysarthria, hypotonia, and variable intellectual disability that has material basis in homozygous mutation in the TACO1 gene on chromosome 17q23.3.

Associated genes (1):
- Taco1 (translational activator of mitochondrially encoded cytochrome c oxidase I): implicated via orthology, IEA based on TACO1 (Hsa)

Identifier: DOID:0070495
Synonyms: MC4DN8; TACO1-related condition
Parent terms: is a autosomal recessive disease; is a COX deficiency, benign infantile mitochondrial myopathy
